classic congenital adrenal hyperplasia due to 21-hydroxylase deficiency
Homo sapiens, GenCC gene-disease validity submissions

Identifier: MONDO:0008728

Genes (1):
- CYP21A2 (cytochrome P450 family 21 subfamily A member 2): strong (autosomal recessive, Labcorp Genetics (formerly Invitae)) PMID:10536001 PMID:10857554; definitive (autosomal recessive, Laboratory for Molecular Medicine); definitive (autosomal recessive, Myriad Women's Health)
